Gene list: aganglionic megacolon
Species: Homo sapiens
Database: Harmonizome dataset HPO Gene-Disease Associations
Description: A megacolon that is characterized by a blockage of the large intestine due to improper muscle movement in the bowel. (Human Disease Ontology, DOID_10487)
Link: http://compbio.charite.de/hpoweb/showterm?id=HP:0002251
Set type: phenotype
Association: gene-phenotype associations by mapping disease genes to disease phenotypes
Measurement: association by data aggregation

Genes (97):
ACTG2, AHI1, ARL13B, ARL6, ARVCF, ARX, ASCL1, ATRX, B3GALT6, B9D1, BBS1, BBS10, BBS12, BBS2, BBS4, BBS5, BBS7, BBS9, BDNF, BRCA2, BRIP1, CC2D2A, CEP290, CEP41, COMT,
CPLANE1, CREBBP, CSPP1, DDX59, DHCR7, ECE1, EDN3, EDNRB, ERCC4, FANCA, FANCB, FANCC, FANCD2, FANCE, FANCF, FANCG, FANCI, FANCL, FANCM, FOXF1, GATA1, GDNF, GJB2, GJB6, GLI3,
GP1BB, HIRA, IFT27, INPP5E, KIF7, KIFBP, KIT, L1CAM, LZTFL1, MBTPS2, MITF, MKKS, MKS1, NAA10, NPHP1, NRTN, OFD1, PALB2, PAX3, PDE6D, PHOX2B, PIGV, RAD51C, RET, RMRP,
RPGRIP1L, SALL4, SF3B4, SLC6A8, SLX4, SNAI2, SOX10, TBX1, TCTN1, TCTN2, TCTN3, TMEM138, TMEM216, TMEM231, TMEM237, TMEM67, TRIM32, TTC8, UFD1, WDPCP, ZEB2, ZNF423
